# HIPK2 (homeodomain interacting protein kinase 2)

Organism: Homo sapiens
Source: TFLink, small- and large-scale evidence

Targets (9):
- HIF1A (hypoxia inducible factor 1 subunit alpha)
- MEF2C (myocyte enhancer factor 2C)
- VIM (vimentin)
- VEGFA (vascular endothelial growth factor A)
- ABCB1 (ATP binding cassette subfamily B member 1)
- TP53 (tumor protein p53)
- NOX1 (NADPH oxidase 1)
- CDKN1A (cyclin dependent kinase inhibitor 1A)
- CTBP2 (C-terminal binding protein 2)
